Organism: Schizosaccharomyces pombe
Source: Gene Ontology annotations
Aspect: cellular component
Evidence codes: IBA biological aspect of ancestor; IDA direct assay; IEA electronic annotation; ISO sequence orthology

Genes annotated directly (3):
- cwf12 (protein Cwf12): part of, IDA PMID:24442611
- ntr1 (RNA-binding splicing factor): part of, IBA
- ntr2 (spliceosome complex disassembly protein Ntr2): part of, IEA; ISO

GO term: U2-type post-mRNA release spliceosomal complex
A spliceosomal complex that is formed following the release of the spliced product from the post-spliceosomal complex and contains the excised intron and the U2, U5 and U6 snRNPs.
Identifier: GO:0071008
Synonyms: major post-mRNA release spliceosomal complex; U2/U5/U6 snRNP complex; U2/U5/U6 tri-snRNP complex
Parent terms: is a U2-type spliceosomal complex; is a post-mRNA release spliceosomal complex
